proteosome-associated autoinflammatory syndrome 4
Mus musculus, Alliance of Genome Resources disease annotations

A proteasome-associated autoinflammatory syndrome that is characterized by onset of panniculitis and erythematous skin lesions in early infancy with variable features of lymphadenopathy, myositis, delayed motor and speech development and autoimmune features and that has material basis in compound heterozygous mutation in the PSMG2 gene on chromosome 18p11.

Identifier: DOID:0060915
Synonyms: PRAAS4; PROTEASOME-ASSOCIATED AUTOINFLAMMATORY SYNDROME 4; PSMG2-RELATED CONDITION
Parent terms: is a autosomal recessive disease; is a proteasome-associated autoinflammatory syndrome
Evidence codes: IEA electronic annotation

Associated genes (1):
- Psmg2 (proteasome (prosome, macropain) assembly chaperone 2): implicated via orthology, IEA based on PSMG2 (Hsa)
